Organism: Candida parapsilosis CDC317
Source: Gene Ontology annotations
Aspect: biological process
Evidence codes: IEA electronic annotation

Genes annotated directly (1):
- CDC28 (cyclin-dependent serine/threonine-protein kinase): acts upstream of or within, IEA

GO term: response to mitotic DNA integrity checkpoint signaling
A process that occurs in response to signals generated as a result of mitotic DNA integrity checkpoint signaling.
Identifier: GO:1990820
Synonyms: response to signal involved in mitotic DNA integrity checkpoint
Parent terms: is a response to DNA integrity checkpoint signaling; is a response to mitotic cell cycle checkpoint signaling
